Organism: Gallus gallus
Source: Gene Ontology annotations
Aspect: biological process
Evidence codes: IBA biological aspect of ancestor; IDA direct assay; IEA electronic annotation

Genes annotated directly (2):
- CER1 (cerberus 1, DAN family BMP antagonist): involved in, IDA (part of determination of left/right asymmetry in lateral mesoderm) PMID:17507406; IBA
- DACT2 (dishevelled binding antagonist of beta catenin 2): involved in, IBA; IEA

GO term: negative regulation of nodal signaling pathway
Any process that stops, prevents or reduces the frequency, rate or extent of nodal signaling pathway.
Identifier: GO:1900108
Synonyms: down regulation of nodal signaling; down regulation of nodal signaling pathway; down-regulation of nodal signaling; down-regulation of nodal signaling pathway; downregulation of nodal signaling; downregulation of nodal signaling pathway
Parent terms: is a negative regulation of activin receptor signaling pathway; is a regulation of nodal signaling pathway
Regulates: negatively regulates nodal signaling pathway
